Organism: Homo sapiens
Source: ChEA3 tissue library, colon
Content: genes co-expressed with the factor in samples of this tissue

Co-expressed genes (299):
ZNF286A, CEP152, WRN, PAXIP1, CCSAP, BRIP1, DNA2, NAA25, FANCM, DIS3L, EDRF1, NFXL1, SMARCAD1, NOC3L, KNL1, TEX10, CHEK1, CEP97, WDR36, MATR3, CEP78, MPHOSPH9, CEP192, FANCD2, RIF1,
CCDC138, ZZZ3, RRN3, NKAPD1, WDR89, WDHD1, ATAD5, DGCR5, CENPE, DUXAP9, HELLS, TRIM37, ZNF121, HSPA4L, RPS6KB1, SLF2, ZRANB3, DIS3, PALS2, DDX10, OBI1, PTCD3, USP37, FANCB, RCL1,
TYW3, PSPC1, LMBR1, HBS1L, NUP205, TAF4B, NAA15, G2E3, MCM8, ZNF451, NUP160, LRRC58, NEU3, BMS1, MIS18BP1, ZMYM1, ANAPC1, AQR, TTF2, ZNF286B, SUZ12, AUNIP, INTS2, ZNF322, ALKBH8,
THUMPD3, CPSF2, KIF14, RSRC1, ASPM, HACD3, DDX52, ZNF146, KIF18A, KIF11, NUP35, AHCTF1, FIRRM, SEH1L, SHQ1, ARHGAP11B, DBF4, CEP128, RLIM, ZGRF1, DHX57, WDR3, RBAK, KIF20B, SLC9A7,
TOPBP1, CLSPN, TMPO, EXO1, CEP295, FAM133B, NUP107, ZNF695, UBR1, NUP155, MAP3K4, NUP133, ZNF594, MNAT1, WDR75, ZRANB1, CSPP1, TAOK1, FAM169A, DPY19L4, BDP1, PPAT, MTF2, KRR1, RBBP8,
MATCAP2, ATR, BRMS1L, ESCO2, DNAJC2, SASS6, POLA1, GMPS, ZNF616, LSM11, U2SURP, RPL7L1, ICE1, CENPF, GSTCD, PHKA1, PMS2, FAM204A, TRIM59, NCAPG2, CSTF3, STXBP4, TRIM33, NAA35, GATC,
QTRT2, RP5-1021I20.4, POLR1B, NEIL3, B3GALNT2, SUPV3L1, TXNRD3, PALB2, BAZ1B, XPO1, MTPAP, TTC21B, SP4, BEND3, TRMT44, DDX21, PCGF6, VIRMA, NKIRAS1, RP11-723O4.6, BLM, MDN1, WDR76, PLK4, CLPX,
PUS7, TAF1, UTP20, RFC1, PDS5A, MED6, ABCE1, NOM1, EZH2, SMU1, CDC40, HNRNPR, AFG2A, ACTR3B, MAK16, SLF1, ECT2, ZMYM4, MLLT10, ZNF280C, TNPO3, LA16C-60H5.7, BCLAF1, SOCS7, ADAM22,
SUZ12P1, ZNF184, CCP110, NOP14, NCAPD3, RBBP4, DLGAP5, THAP9, MOSMO, UBE2Q2P2, TASOR2, VRK1, ERCC6L, EIF4B, CUL5, FZD3, CHRNA5, DIAPH3, RMP64, ANKRD18A, INO80, THOC5, NBEAP3, DEPDC1, SGO2,
TRMT5, CSNK1A1, CCDC77, NCBP1, AC004381.6, KIF15, ULK4, ZNF587B, WDR43, USP1, IFNWP19, METTL16, ZNF670, KIF24, NCAPG, PPP4R2, MCM10, RAD50, IQCH, UTP15, BMS1P22, HEATR1, CDCA2, COA7, UBA6,
NARS2, CDCA7L, MCM9, GUSBP1, HAUS6, TRIT1, ZNF680, DUXAP8, DNAJC9, CDC27, SLC25A52, ANKRD31, UTP6, CDC14B, HSF2, ZNF367, MGA, RNF8, CPAP, PARPBP, CKAP5, STX6, SMARCA5, CEP57L1, CENPI,
SCLT1, BARD1, TAF2, GNPDA2, GUSBP4, PSMC6, UBE3C, GAPVD1, ZCCHC7, ZNF770, STOX1, SLC39A6, ZNF485, TTK, GTF3C3, XPO5, GTF2I, ZFP1, TFAM, CTD-2116N17.1, CAND1, SUV39H2, KIF27, RP11-423H2.1

Transcription factor: ZNF131 (zinc finger and BTB domain containing 35)
